Organism: Homo sapiens
Source: Enrichr library GeneSigDB
Set type: gene signatures transcribed from tables of published papers
Resource: https://pubmed.ncbi.nlm.nih.gov/22110038/

Genes (11):
CDKN1A, DDB2, KRT17, KRT6A, PLAU, RRM2, SEPTIN5, SERTAD1, SFN, SPRR1A, SPRR1B

Gene set: 16584549-Table2
Study: PMID:16584549
